microRNA set: TBX18
Species: Homo sapiens
Database: miEAA, miRTarBase mature

microRNAs (33):
- hsa-miR-101-3p
- hsa-miR-1206
- hsa-miR-1226-3p
- hsa-miR-1267
- hsa-miR-1277-5p
- hsa-miR-144-3p
- hsa-miR-190a-3p
- hsa-miR-2681-5p
- hsa-miR-3149
- hsa-miR-33a-3p
- hsa-miR-3668
- hsa-miR-376a-2-5p
- hsa-miR-3935
- hsa-miR-4329
- hsa-miR-4422
- hsa-miR-449b-3p
- hsa-miR-4524a-3p
- hsa-miR-4735-5p
- hsa-miR-4775
- hsa-miR-5011-5p
- hsa-miR-5585-3p
- hsa-miR-5591-3p
- hsa-miR-568
- hsa-miR-590-3p
- hsa-miR-646
- hsa-miR-6505-5p
- hsa-miR-6516-3p
- hsa-miR-653-5p
- hsa-miR-6758-3p
- hsa-miR-6807-5p
- hsa-miR-6835-3p
- hsa-miR-8068
- hsa-miR-95-5p
